# PMC5264244-ncomms14270-s4.xlsx-FDR0 05 UP-Table S6 Genes Upregulated By FDR 0 05 In LAPC9 Cells Over-Expressing miR-141 In RNA-Seq Analysis

Organism: Homo sapiens
Source: Enrichr library Rummagene signatures
Set type: gene sets mined from supplementary tables of open-access papers
Resource: https://rummagene.com/

Labelled up (258):
ACER2 ACLY ACTBL2 ADAMTSL1 ADORA1 ADRM1 ALDH9A1 ANGPTL2 ANKRD37 APPL1 APRT ARHGAP18 ARHGAP45 ARL6IP6 ARPC4 ASPH ATL3 ATP5F1D AXIN2 BLVRB BRMS1 CALCA CAPN15 CARD19 CCN5
CCNC CDC6 CDK14 CEBPA CEMIP CEMIP2 CHI3L1 CLN6 CNN2 COMMD10 CPOX CPPED1 CSGALNACT1 CTNNB1 CTSE CYBRD1 CYP51A1 CYTH3 DCPH1 DDAH1 DDX3Y DENND6A DGCR2 DHRS2 DLX3
DNAJC16 DTX3L DUOX1 DUOX2 DUSP12 ECE1 EDN2 EDNRB EEF1A2 EEIG2 EFCAB14 EHBP1L1 ELOF1 ELOVL7 EMC10 ENO1 ENTPD1 ERLIN1 ERLIN2 ETV1 F2RL1 FGD3 FKBP14 FNDC3A FSCN1
FSTL1 FZD5 GAL3ST4 GALC GAPDH GGT1 GGT2P GGT3P GGTLC1 GGTLC2 GGTLC3 GJB2 GLYR1 GNA13 GNB5 GON7 GPER1 GPRC5B GPX7 H2AX HAS3 HCCS HINT3 HMOX2 HNRNPH1
HNRNPM HNRNPR HSPB1 ICMT IFIT1 IFIT1B IFIT3 IFRD2 IMPDH1 INTS2 IPO4 IQGAP2 ISCU ITGA6 JAG2 KIAA0040 KLHL2 KREMEN1 LIMD2 LIMK1 LMBR1 LONRF1 LOXL2 MAP1S MAP2K3
MBD1 MCAM MCFD2 METTL26 MOB1B MPG MRPS34 MRS2 MT1X MT2A MT3 MTAP NACC1 NAPG NARF NCLN NCS1 NDUFA6 NECTIN2 NKD1 NPTN NSG1 NSMF NUDT8 NUTF2
OAS1 OAS3 OASL OLFML3 OSGIN1 PARM1 PBK PDIA4 PDIA5 PGC PHLDA1 PHLDA2 PI4K2B PIP4K2B PIP4P2 PJA1 PLEKHJ1 PLOD1 PLPBP PLPP2 PMM1 PMM2 PPIB PPIF PPM1B
PPP6R1 PRKAR1B PRRC2B PRXL2B PSAT1 PSMD13 PTBP1 PTDSS1 PTGES PTPN14 RAB11FIP1 RBSN RDH11 RDX RFK RNF166 RNF215 RNH1 RP2 RRM2 RSAD2 RTCA S100A14 SAMD11 SCAMP3
SDF2L1 SERPINH1 SHMT2 SIX5 SKP2 SLC16A1 SLC16A13 SLC18A3 SLC25A22 SLC25A44 SLC27A4 SLC30A6 SLC67A2 SLC6A19 SNRPC SP5 SP6 SPOPL SPRING1 SSH1 STAT3 STC1 STEAP3 STK40 SUMO2
SWI5 SYNM TAF11 TBC1D13 TBCC TCF7 THUMPD1 TKT TMEM161A TMEM181 TMEM201 TMEM231 TMEM248 TMEM97 TNFRSF21 TNS4 TPI1 TRIB2 TSSC4 TTYH3 TUBA1B TUBA4A TUBB3 TUBB4B UBE2O
UQCC6 VTN VWA1 ZBTB4 ZBTB9 ZC3HAV1L ZNF367 ZNRF3

Study: PMC5264244
